Organism: Homo sapiens
Source: Enrichr library Virus-Host PPI P-HIPSTer 2020
Set type: human proteins that interact, or are predicted to interact, with a virus or viral protein
Resource: http://phipster.org/

Genes (34):
SELP VCAM1 GRB2 CD46 APP ELAVL1 RB1 CD8A ICAM1 YWHAG YWHAQ STAT3 BRCA1 SVEP1 C4BPA CSNK2A1 LAMA2 CD55 YWHAB RBL2 CD101 YWHAH YWHAZ FN1 YWHAE
CSMD3 TIMD4 CSMD1 STAT1 RBL1 IGSF3 SRC NPM1 SFN

Gene set: Human rhinovirus B99 1B
